# 6-phosphogluconic acid

Organism: Homo sapiens
Source: DSigDB
Evidence: text mining of abstracts

Genes named with it (2):
- GLUD1 (glutamate dehydrogenase 1): PMID 22275079, 23377928, 20581202, 22274913, 19804362, 24402505
- PGD (phosphogluconate dehydrogenase): PMID 20943168, 24018234, 24018234, 20598892, 24726622, 24726622
